Organism: Homo sapiens
Source: CellMarker 2.0
Tissue: Esophagus
Condition: normal

Marker genes (7):
- CD19 (CD19 molecule): experiment (PMID 31892341)
- CD27 (CD27 molecule): experiment (PMID 31892341)
- CD79A (CD79a molecule): experiment (PMID 31892341)
- FCER2 (Fc epsilon receptor II): experiment (PMID 31892341)
- IGHD (immunoglobulin heavy constant delta): experiment (PMID 31892341)
- TCL1A (TCL1 family AKT coactivator A): experiment (PMID 31892341)
- TNFRSF13B (TNF receptor superfamily member 13B): experiment (PMID 31892341)

Cell type: B cell, Esophagus
Cell Ontology: CL:0000236
Papers: scRNA-seq assessment of the human lung, spleen, and esophagus tissue stability after cold preservation. Genome biology 2020 (PMID 31892341)
